monocyte activation
Danio rerio, Gene Ontology annotations

The change in morphology and behavior of a monocyte resulting from exposure to a cytokine, chemokine, cellular ligand, or soluble factor.

Identifier: GO:0042117
Parent terms: is a myeloid leukocyte activation
Aspect: biological process
Evidence codes: IMP mutant phenotype

Genes annotated directly (3):
- myd88 (MYD88 innate immune signal transduction adaptor): acts upstream of or within, IMP PMID:28844797
- si:ch211-207g17.3 (si:ch211-207g17.3): acts upstream of or within, IMP PMID:28844797
- ccr2 (C-C motif chemokine receptor 2): acts upstream of or within, IMP PMID:28844797
